# AKT1

Organism: Homo sapiens
Source: Harmonizome dataset KEA Substrates of Kinases
Set type: kinase
Association: substrate-kinase associations from low-throughput or high-throughput phosphoproteomics data
Measurement: association by data aggregation

v-akt murine thymoma viral oncogene homolog 1. The serine-threonine protein kinase encoded by the AKT1 gene is catalytically inactive in serum-starved primary and immortalized fibroblasts. AKT1 and the related AKT2 are activated by platelet-derived growth factor. The activation is rapid and specific, and it is abrogated by mutations in the pleckstrin homology domain of AKT1. It was shown that the activation occurs through phosphatidylinositol 3-kinase. In the developing nervous system AKT is a critical mediator of growth factor-induced neuronal survival. Survival factors can suppress apoptosis in a transcription-independent manner by activating the serine/threonine kinase AKT1, which then phosphorylates and inactivates components of the apoptotic machinery. Mutations in this gene have been associated with the Proteus syndrome. Multiple alternatively spliced transcript variants have been found for this gene. [provided by RefSeq, Jul 2011] (NCBI Entrez Gene Database, 207)

Genes (232):
ACAP1 ACIN1 ACLY ADRB2 AGAP2 AKT1 AKT1S1 ALYREF AR ARFIP2 ARHGAP22 ATXN1 BAD BCL10 BCL2L11 BRAF BRCA1 CAMKK1 CARHSP1 CASP9 CBY1 CCDC88A CCT2 CDC25B CDC42
CDCA7 CDK13 CDK2 CDKN1A CDKN1B CDKN1C CELF1 CFLAR CHEK1 CHUK CLASRP CLK2 COPS6 CREB1 CREBBP CSNK2A1 CTNNB1 CTNND2 CYTH2 DLC1 DLGAP2 DNMT1 EDC3 EEF2K EIF2AK3
EIF4B EIF4EBP1 EMSY EP300 EPHA2 ESR1 ESR2 ESRRG EZH2 EZR FANCA FAS FLNA FLNC FOXA2 FOXG1 FOXO1 FOXO3 FOXO4 GAB2 GATA1 GATA2 GOLGA3 GRB10 GRIN2C
GSK3A GSK3B GTF3C1 H2BC3 H3-3B HAND1 HJURP HK2 HMOX1 HNRNPA1 HSPB1 HTRA2 HTT ILF3 ILK IRAK1 IRS1 IRS2 ITGB3 ITSN1 KCNH2 KHSRP LBR LMNA LMO7
LTB4R2 MAP1S MAP2 MAP2K4 MAP3K11 MAP3K3 MAP3K5 MAP3K8 MAPT MDM2 MDM4 METTL1 MS4A2 MST1 MST1R MTOR MXD1 MYT1 NCF1 NCF4 NCOR1 NDRG2 NEDD4L NFATC2 NIBAN1
NOS3 NR3C1 NR4A1 NUAK1 OPRM1 PACS2 PAK1 PALLD PCBP1 PDCD4 PDE3A PDE3B PDK1 PDPK1 PEA15 PFKFB2 PFKFB3 PHB2 PHF20 PIKFYVE PKMYT1 PLCB3 PLCG1 PLEKHA6 PNISR
PPARGC1A PPARGC1B PPP1CA PPP1R1A PPP2R5C PRICKLE3 PRKAA2 PRKD1 PRKD2 PRPH PTEN PTPN1 PTPN12 RAC1 RAF1 RANBP3 RARA RASGRP3 RGCC RHEBL1 RICTOR RNF11 RPS3 RPS3P2 RPS6
RUNX2 RYR2 S1PR1 SAP30 SH2B2 SH3BP4 SH3RF1 SIK2 SKI SLC9A1 SMAD2 SMAD3 SMAD4 SMAD7 SMARCC1 SMARCC2 SOX2 SRC SRPK2 SRRM2 SRSF10 SRSF2 SRSF7 SSB STK3
STK4 SYN1 SYTL1 TAL1 TBC1D1 TBC1D4 TERF1 TERT THRA TJP2 TKT TOPBP1 TP53BP1 TP53RK TRA2B TSC2 TTC3 TWIST1 UBN1 USP8 VCP VEGFA VIM WEE1 WNK1
XIAP YAP1 YBX1 YTHDC1 YWHAZ ZFP36L1 ZYX

Link: http://www.ncbi.nlm.nih.gov/gene/207
